# Achromatopsia 1

Organism: Mus musculus
Source: Rat Genome Database disease ontology annotations
Evidence codes: IMP mutant phenotype; ISO sequence orthology

Genes annotated directly (4):
- Gnat2 (G protein subunit alpha transducin 2): ISO from ClinVar PMID:12077706
- Cngb3 (cyclic nucleotide gated channel beta 3): IMP PMID:21576125; ISO from ClinVar PMID:15712225; ISO PMID:17265047 | treatment, ISO PMID:21576125
- Pde6c (phosphodiesterase 6C, cGMP specific, cone, alpha prime): ISO from ClinVar PMID:25741868
- Cnga3 (cyclic nucleotide gated channel alpha 3): ISO from ClinVar PMID:11536077; ISO PMID:18521937

Identifier: DOID:9003656
Synonyms: Rod monochromacy; Rod monochromatism
Parent terms: is a achromatopsia
